dense body
Gallus gallus, Gene Ontology annotations

An electron dense body which may contain granules.

Identifier: GO:0097433
Parent terms: is a cellular anatomical structure; part of cytoplasm
Aspect: cellular component
Evidence codes: IDA direct assay; IEA electronic annotation; ISS sequence or structural similarity

Genes annotated directly (6):
- ACTG1 (actin gamma 1): located in, ISS
- ACTB (actin, beta): located in, IDA (part of gizzard smooth muscle) PMID:8006065
- DES (desmin): located in, IDA (part of gizzard smooth muscle) PMID:8006065
- ACTN1 (actinin, alpha 1): located in, IDA (part of gizzard smooth muscle) PMID:8006065
- PIWIL1 (piwi like RNA-mediated gene silencing 1): located in, IEA
- ACTG1L (actin gamma 1 like): located in, ISS
